microRNA set: protein localization to vacuolar membrane (GO:1903778)
Species: Homo sapiens
Database: miEAA, GO Annotations indirect mature

microRNAs (82):
- hsa-let-7b-5p
- hsa-miR-106a-5p
- hsa-miR-106b-5p
- hsa-miR-122b-3p
- hsa-miR-127-5p
- hsa-miR-148a-5p
- hsa-miR-148b-5p
- hsa-miR-16-2-3p
- hsa-miR-17-5p
- hsa-miR-195-3p
- hsa-miR-203a-3p
- hsa-miR-205-3p
- hsa-miR-20a-5p
- hsa-miR-20b-5p
- hsa-miR-21-3p
- hsa-miR-2117
- hsa-miR-29a-3p
- hsa-miR-29a-5p
- hsa-miR-29b-3p
- hsa-miR-29c-3p
- hsa-miR-302a-3p
- hsa-miR-302b-3p
- hsa-miR-302c-3p
- hsa-miR-302c-5p
- hsa-miR-302d-3p
- hsa-miR-302e
- hsa-miR-3121-3p
- hsa-miR-3168
- hsa-miR-3192-3p
- hsa-miR-34a-3p
- hsa-miR-3609
- hsa-miR-3617-3p
- hsa-miR-3646
- hsa-miR-372-3p
- hsa-miR-373-3p
- hsa-miR-3920
- hsa-miR-3927-3p
- hsa-miR-3928-5p
- hsa-miR-3942-3p
- hsa-miR-4273
- hsa-miR-4310
- hsa-miR-4436b-3p
- hsa-miR-4632-5p
- hsa-miR-4635
- hsa-miR-4650-3p
- hsa-miR-4659a-3p
- hsa-miR-4659b-3p
- hsa-miR-4753-3p
- hsa-miR-4761-3p
- hsa-miR-4762-3p
- hsa-miR-4796-3p
- hsa-miR-493-3p
- hsa-miR-519d-3p
- hsa-miR-520a-3p
- hsa-miR-520b-3p
- hsa-miR-520c-3p
- hsa-miR-520d-3p
- hsa-miR-520e-3p
- hsa-miR-526b-3p
- hsa-miR-526b-5p
- hsa-miR-548ah-5p
- hsa-miR-552-5p
- hsa-miR-5584-3p
- hsa-miR-561-3p
- hsa-miR-5682
- hsa-miR-585-5p
- hsa-miR-633
- hsa-miR-6735-5p
- hsa-miR-6806-3p
- hsa-miR-6809-3p
- hsa-miR-6814-5p
- hsa-miR-6831-5p
- hsa-miR-6871-3p
- hsa-miR-6874-3p
- hsa-miR-6875-3p
- hsa-miR-6879-5p
- hsa-miR-6882-5p
- hsa-miR-7156-5p
- hsa-miR-7157-5p
- hsa-miR-767-5p
- hsa-miR-7843-5p
- hsa-miR-93-5p
